Organism: Homo sapiens
Source: miEAA, GO Annotations indirect mature

microRNAs (108):
- hsa-miR-520c-3p
- hsa-miR-6722-5p
- hsa-miR-3133
- hsa-miR-23b-5p
- hsa-miR-4284
- hsa-miR-7977
- hsa-miR-320a-3p
- hsa-let-7c-5p
- hsa-miR-132-3p
- hsa-miR-5693
- hsa-miR-34a-3p
- hsa-miR-521
- hsa-miR-124-3p
- hsa-miR-4478
- hsa-miR-4485-5p
- hsa-miR-1228-3p
- hsa-miR-6742-3p
- hsa-miR-4653-3p
- hsa-miR-4474-5p
- hsa-miR-449a
- hsa-miR-192-5p
- hsa-miR-181c-5p
- hsa-miR-23b-3p
- hsa-miR-24-3p
- hsa-miR-543
- hsa-miR-215-5p
- hsa-miR-6852-5p
- hsa-miR-155-3p
- hsa-miR-563
- hsa-miR-6077
- hsa-miR-6741-3p
- hsa-miR-1307-3p
- hsa-miR-138-5p
- hsa-miR-22-3p
- hsa-miR-758-5p
- hsa-miR-2276-3p
- hsa-miR-7852-3p
- hsa-miR-1976
- hsa-miR-4477a
- hsa-miR-9-5p
- hsa-miR-1-3p
- hsa-miR-3929
- hsa-miR-3688-3p
- hsa-miR-16-5p
- hsa-miR-186-5p
- hsa-miR-217-5p
- hsa-miR-4638-5p
- hsa-miR-200c-3p
- hsa-miR-155-5p
- hsa-miR-6829-3p
- hsa-miR-128-3p
- hsa-miR-6783-3p
- hsa-miR-891a-3p
- hsa-miR-383-3p
- hsa-miR-6738-3p
- hsa-miR-1261
- hsa-miR-544a
- hsa-miR-6747-3p
- hsa-miR-4802-5p
- hsa-miR-196a-3p
- hsa-miR-144-3p
- hsa-miR-4724-5p
- hsa-miR-380-5p
- hsa-miR-6514-5p
- hsa-miR-181a-5p
- hsa-miR-1343-3p
- hsa-miR-133b
- hsa-miR-23a-5p
- hsa-miR-377-3p
- hsa-miR-92a-3p
- hsa-miR-29c-3p
- hsa-miR-485-5p
- hsa-miR-181b-5p
- hsa-miR-199b-5p
- hsa-miR-6791-3p
- hsa-miR-4708-3p
- hsa-miR-126-3p
- hsa-miR-1281
- hsa-miR-7-5p
- hsa-miR-373-3p
- hsa-miR-199a-5p
- hsa-miR-331-3p
- hsa-miR-6809-5p
- hsa-miR-4772-3p
- hsa-miR-216a-5p
- hsa-miR-26b-5p
- hsa-miR-4790-3p
- hsa-miR-142-5p
- hsa-miR-1304-3p
- hsa-miR-4279
- hsa-miR-4645-3p
- hsa-miR-34a-5p
- hsa-miR-6884-5p
- hsa-miR-548at-5p
- hsa-miR-204-5p
- hsa-miR-221-3p
- hsa-miR-449b-5p
- hsa-miR-342-3p
- hsa-miR-126-5p
- hsa-miR-4789-5p
- hsa-miR-3065-5p
- hsa-miR-6727-3p
- hsa-miR-4722-3p
- hsa-miR-6890-3p
- hsa-miR-660-3p
- hsa-miR-939-3p
- hsa-miR-193b-3p
- hsa-miR-3613-3p

microRNA set: single strand break repair (GO:0000012)
